Organism: Rattus norvegicus
Source: Gene Ontology annotations
Aspect: biological process
Evidence codes: IEA electronic annotation; ISO sequence orthology; ISS sequence or structural similarity

Genes annotated directly (5):
- Abca7 (ATP binding cassette subfamily A member 7): involved in, ISS; ISO
- Colec12 (collectin sub-family member 12): acts upstream of positive effect, ISO
- Cln3 (CLN3 lysosomal/endosomal transmembrane protein, battenin): involved in, ISO
- Flot1 (flotillin 1): acts upstream of positive effect, ISO
- Fa2h (fatty acid 2-hydroxylase): involved in, ISS; IEA; ISO

Further genes annotated to more specific terms (10):
Iqgap1, Cav1, Col6a1, Cav2, Ilk, Pacsin2, Cav3, Emp2, Mir138-2, Mir138-1

GO term: plasma membrane raft organization
A process that is carried out at the cellular level which results in the assembly, arrangement of constituent parts, or disassembly of plasma membrane rafts.
Identifier: GO:0044857
Parent terms: is a membrane raft organization; part of plasma membrane organization
Child terms with annotated genes: plasma membrane raft assembly (11)
